GO term: nucleus (part 7 of 9)
Species: Arabidopsis thaliana
Database: Gene Ontology annotations
Description: A membrane-bounded organelle of eukaryotic cells in which chromosomes are housed and replicated. In most cells, the nucleus contains all of the cell's chromosomes except the organellar chromosomes, and is the site of RNA synthesis and processing. In some species, or in specialized cell types, RNA metabolism or DNA replication may be absent.
Identifier: GO:0005634
Synonyms: cell nucleus
Parent terms: is a intracellular membrane-bounded organelle
Child terms with annotated genes: nuclear envelope (172); nuclear microtubule (12); nuclear lumen (1101); germ cell nucleus (6); megasporocyte nucleus (9); primary endosperm nucleus (1); generative cell nucleus (3); microsporocyte nucleus (1); nuclear protein-containing complex (917)
Aspect: cellular component
Evidence codes: EXP inferred from experiment; HDA high-throughput direct assay; IBA biological aspect of ancestor; IC inferred by curator; IDA direct assay; IEA electronic annotation; IMP mutant phenotype; IPI physical interaction; ISM sequence model; ISS sequence or structural similarity; NAS non-traceable author statement; TAS traceable author statement

Genes annotated directly, continued:
- DCL4: is active in, IBA | located in, IDA PMID:15821876; IEA; ISM
- RCA: located in, HDA PMID:14617066
- FBS4 (F-box family protein): located in, IDA PMID:34817930; ISM
- CYCT1;3 (cyclin T 1;3): is active in, IBA | located in, HDA PMID:15610358; ISM
- RAC10: located in, IDA PMID:22251383
- ZIP11: located in, HDA PMID:28887381
- AT3G26560: located in, EXP PMID:19245862; IEA; ISM
- FBH3: is active in, IBA | located in, IDA PMID:23779086; IDA PMID:24261563; IDA PMID:26745719; IDA PMID:27227462; 2 more
- CYCA3;4: is active in, IBA | located in, IDA PMID:32690720
- AT5G66940: is active in, IBA | located in, IDA PMID:25572919; IEA; ISM
- LIP1: located in, IDA PMID:17683937; EXP PMID:23144185; IEA; ISM
- SRP2: located in, IDA PMID:19426562
- AT1G20950: located in, HDA PMID:28887381
- RK1: located in, IDA PMID:18552232
- MEE20: located in, HDA PMID:14617066; ISM
- VIM3: located in, IDA PMID:18643997; IDA PMID:18704160; IEA; ISM
- NPQ4: located in, HDA PMID:28887381
- AT2G22080: located in, IMP PMID:18614705
- BPC2: is active in, IBA | located in, IDA PMID:14731261; IEA; ISM
- CINV1: located in, IDA PMID:17220200; IEA
- WNK4: located in, HDA PMID:15610358
- PLP3a: located in, IDA PMID:18390592; IEA
- DI19: is active in, IBA | located in, IDA PMID:16786289; IDA PMID:23404561; IEA; ISM
- QQT2: located in, EXP PMID:17419841; IEA
- OASA1: located in, HDA PMID:14617066
- AT1G71200: colocalizes with, IDA PMID:29114014 | located in, IEA
- UCH2: located in, IDA PMID:17559514; EXP PMID:22951400; IEA; ISM
- AT2G47090: located in, IDA PMID:33616649; ISM
- TRO (TRAUCO): located in, IDA PMID:20118203; IDA PMID:21423667; IEA; ISM
- CTF7: is active in, IBA | located in, EXP PMID:20671110; IDA PMID:23750584; IEA; ISM
- MPK18: is active in, IBA | located in, IDA PMID:28848569; IEA; ISM
- SCE1 (sumo conjugation enzyme 1): is active in, IBA | located in, IDA PMID:12782728; ISM
- ELF4 (EARLY FLOWERING-like protein (DUF1313)): is active in, IBA | located in, IDA PMID:14605220; IDA PMID:21753751; IEA; ISM
- PATL2: located in, HDA PMID:28887381; ISM
- AT1G26450: located in, HDA PMID:28887381
- C2: located in, IDA PMID:25465408; IEA
- MLP423 (MLP-like protein 423): located in, HDA PMID:28887381
- AT3G55240: is active in, IDA PMID:38191552
- AT1G51980: located in, HDA PMID:28887381
- ASIL1 (6B-interacting protein 1-like 1): is active in, IBA | located in, IDA PMID:19155348; IEA; ISM
- NF-YC10: is active in, IBA | located in, IDA PMID:25490919; IEA; ISM
- SOG1: is active in, IBA | located in, EXP PMID:23907539; IEA; ISM
- AT3G54500: is active in, IBA | located in, IDA PMID:25012192; IEA; ISM
- LSU1 (response to low sulfur 1): is active in, IBA | located in, IDA PMID:36769138; ISM
- SAP5 (A20/AN1-like zinc finger family protein): located in, IDA PMID:21293909
- TOPP5 (type one serine/threonine protein phosphatase 5): is active in, IBA | located in, EXP PMID:19329567; IEA
- AT3G23860: located in, IDA PMID:28635622; ISM
- SAG24: located in, IDA PMID:23886624
- HB22: is active in, IBA | located in, IEA; ISM; ISS
- WRKY60: is active in, IBA | located in, IDA PMID:16603654; IEA; ISM
- AT5G52010: located in, IDA PMID:40170352
- AT1G29670: located in, HDA PMID:28887381
- AT2G40700: is active in, IBA | located in, IDA PMID:30486488; IEA; ISM
- AT1G52510: located in, HDA PMID:28887381
- MYB72: located in, IDA PMID:24278034; IEA; ISM
- WRKY18: is active in, IBA | located in, IDA PMID:16603654; IEA; ISM
- RPS18C: located in, HDA PMID:28887381
- AT5G59960: located in, HDA PMID:14617066
- SAL1: located in, IDA PMID:19077168
- CPL5: located in, IDA PMID:21231936; IEA
- SEP3: is active in, IBA | located in, HDA PMID:14617066; IDA PMID:22238427; IEA; ISM
- DHAR1: located in, HDA PMID:28887381
- MBD4: located in, IDA PMID:14605234; IEA; ISM
- PRMT4B: located in, IDA PMID:18660432; IDA PMID:27676073; IEA
- MYB83: is active in, IBA | located in, EXP PMID:19808805; IEA; ISM
- STN1: located in, EXP PMID:19064932; IEA
- MKK4: located in, HDA PMID:15610358; IEA; ISM
- GGT1: located in, HDA PMID:28887381
- SOFL2 (SOB five-like 2): located in, IDA PMID:29467189; IEA; ISM
- TCP20: is active in, IBA | located in, IDA PMID:22718775; IEA; ISM
- AT3G51700: located in, IDA PMID:40106934; ISM
- CSD1: located in, IDA PMID:20406884; IEA
- SNF4: located in, EXP PMID:17028154; IDA PMID:21235649; IEA
- ALDH2B7: located in, HDA PMID:28887381
- FLN1: located in, HDA PMID:15610358
- AT3G53990: located in, IDA PMID:29186920
- cpHsc70-1: located in, HDA PMID:14617066
- AT1G16820: located in, HDA PMID:28887381
- RPT2b: located in, EXP PMID:22158466; IEA; ISM
- AT1G09320: colocalizes with, IDA PMID:30382101 | is active in, IBA | located in, EXP PMID:30425322; IEA; ISM
- HB-3: is active in, IBA | located in, IDA PMID:17706632; IEA; ISM
- ICE1: is active in, IBA | located in, IDA PMID:12672693; EXP PMID:18641265; IEA; ISM
- ANAC087: is active in, IBA | located in, IDA PMID:21443605; IEA; ISM
- AT4G02360: is active in, IBA | located in, IDA PMID:37631202
- AP2: is active in, IBA | located in, TAS PMID:7919989; IEA; ISM; ISS PMID:7919989

Genes annotated directly: is active in, IBA | located in, ISS; IEA; ISM (88):
- NAC014 (NAC 014)
- ASG3 (SNF2 domain-containing protein / helicase domain-containing protein)
- AT3G18360 (VQ motif-containing protein)
- HB28 (homeobox protein 28)
- AT4G36270 (ATP binding protein)
- AT4G31880 (transcriptional regulator)
- BZIP49 (basic region/leucine zipper motif protein 49)
- EMB1444 (basic helix loop helix (bHLH) DNA-binding superfamily protein)
- NAC105 (NAC domain containing protein 105)
- NAC001 (NAC domain containing protein 1)
- AT1G74770 (zinc ion binding protein)
- RCK (DNA helicase ROCK-N-ROLLERS)
- AT5G49700 (Putative AT-hook DNA-binding family protein)
- AT4G04260 (Bromo-adjacent homology (BAH) domain-containing protein)
- AT1G50410 (SNF2 domain-containing protein / helicase domain-containing protein / zinc finger protein-like protein)
- AT1G14490 (Putative AT-hook DNA-binding family protein)
- APC11 (anaphase-promoting complex/cyclosome 11)
- ELF4-L1 (ELF4-like 1)
- SRS8 (SHI-related sequence 8)
- AT1G63480 (AT hook motif DNA-binding family protein)
- WRKY2 (WRKY DNA-binding protein 2)
- NAC007 (NAC 007)
- RCAR1 (regulatory component of ABA receptor 1)
- HB24 (homeobox protein 24)
- TTA2 (fibronectin type III domain protein (DUF1423))
- EML3 (Emsy N Terminus (ENT)/ plant Tudor-like domains-containing protein)
- AT5G62260 (AT hook motif DNA-binding family protein)
- TTA1 (class I heat shock protein, putative (DUF1423))
- PRP39-2 (Tetratricopeptide repeat (TPR)-like superfamily protein)
- AT5G62570 (Calmodulin binding protein-like protein)
- AT1G63470 (AT hook motif DNA-binding family protein)
- HB26 (homeobox protein 26)
- PKR2 (chromatin remodeling factor)
- HB21 (homeobox protein 21)
- AT3G61310 (AT hook motif DNA-binding family protein)
- BBX19 (B-box type zinc finger family protein)
- bbx23 (B-box zinc finger family protein)
- AT4G17520 (Hyaluronan / mRNA binding family)
- EML4 (Emsy N Terminus (ENT) domain-containing protein)
- HB31 (homeobox protein 31)
- LSH9 (LIGHT-DEPENDENT SHORT HYPOCOTYLS-like protein (DUF640))
- CHR8 (chromatin remodeling 8)
- PRP39 (Tetratricopeptide repeat (TPR)-like superfamily protein)
- AT4G22770 (AT hook motif DNA-binding family protein)
- CPUORF7 (transcription factor bHLH155-like protein)
- ZFP10 (zinc-finger protein 10)
- CRH1 (Histidine kinase-, DNA gyrase B-, and HSP90-like ATPase family protein)
- PYL10 (PYR1-like 10)
- AT2G24300 (Calmodulin-binding protein)
- AT1G18910 (zinc ion binding protein)
- AT3G20010 (SNF2 domain-containing protein / helicase domain-containing protein / zinc finger protein-like protein)
- HB34 (homeobox protein 34)
- LSH7 (LIGHT-DEPENDENT SHORT HYPOCOTYLS-like protein (DUF640))
- ZFHD1 (zinc finger homeodomain 1)
- AT4G31000 (Calmodulin-binding protein)
- LSH10 (LIGHT-DEPENDENT SHORT HYPOCOTYLS-like protein (DUF640))
- WRKY26 (WRKY DNA-binding protein 26)
- RAD54 (DNA repair/recombination protein)
- AT5G47430 (DWNN domain, a CCHC-type zinc finger)
- LSH2 (LIGHT-DEPENDENT SHORT HYPOCOTYLS-like protein (DUF640))
- ZFP5 (zinc finger protein 5)
- SRS4 (SHI-related sequence 4)
- AT5G46640 (AT hook motif DNA-binding family protein)
- HB25 (homeobox protein 25)
- REV1 (DNA-directed DNA polymerase)
- AT2G18410 (elongator complex protein)
- SUMO3 (small ubiquitin-like modifier 3)
- NAC016 (NAC domain containing protein 16)
- WRKY20 (WRKY family transcription factor family protein)
- ZFP7 (zinc finger protein 7)
- AT5G57580 (Calmodulin-binding protein)
- AGF2 (AT-hook protein of GA feedback 2)
- ASIL2 (sequence-specific DNA binding transcription factor)
- ANAC026 (NAC (No apical meristem) domain transcriptional regulator superfamily protein)
- AT4G00200 (AT hook motif DNA-binding family protein)
- AT2G18750 (Calmodulin-binding protein)
- CLPS5 (CLP1-similar protein 5)
- HB30 (homeobox protein 30)
- HB27 (homeobox protein 27)
- AT4G25800 (Calmodulin-binding protein)
- NFC5 (nucleosome/chromatin assembly factor group C5)
- GPRI1 (GBF's pro-rich region-interacting factor 1)
- LSH6 (LIGHT-DEPENDENT SHORT HYPOCOTYLS-like protein (DUF640))
- AT5G13130 (Histidine kinase-, DNA gyrase B-, and HSP90-like ATPase family protein)
- AT1G07270 (Cell division control, Cdc6)
- WRKY32 (WRKY DNA-binding protein 32)
- TTG2 (WRKY family transcription factor family protein)
- VND1 (vascular related NAC-domain protein 1)

Genes annotated directly: located in, ISM (4926):
A/N-InvB, A/N-InvD, AAO3, AATP1, ABCB1, ABCB11, ABCB12, ABCB13, ABCB14, ABCB19, ABCB21, ABCB4, ABCB9, ABCC1, ABCC11, ABCC12, ABCC7, ABCG26, ABCG30, ABCG33, ABCG41, ABCG42, ABCG43, ABCI16, ACA10,
ACA4, ACBP5, ACD5, ACHT3, ACHT4, ACL, ACL5, ACR10, ACR9, ADC2, ADF10, ADF7, AFH1, AGD13, AGD4, AGD5, AGD8, AGD9, AGG2, AGG3, AGL41, AGL95, AIG2, AIG2L, AIR9,
AIRP1, AIRP2, AKRP, ALA2, ALMT1, AMSH1, AMSH2, AMSH3, ANNAT8, AO4, AP4.3A, APD1, APD3, APD4, APEM9, APM1, ARA4, ARAD2, ARCK1, ARI11, ARI12, ARI3, ARI4, ARI5, ARI8,
ARK2, ARLA1A, ARO3, ASA2, ASG1, ASG5, ASG8, AT1G01130, AT1G01150, AT1G01225, AT1G01350, AT1G01355, AT1G01400, AT1G01440, AT1G01490, AT1G01630, AT1G01670, AT1G01715, AT1G01730, AT1G01770, AT1G01810, AT1G01920, AT1G01940, AT1G02020, AT1G02067,
AT1G02110, AT1G02380, AT1G02475, AT1G02610, AT1G02650, AT1G02770, AT1G02870, AT1G02890, AT1G02960, AT1G03010, AT1G03050, AT1G03250, AT1G03280, AT1G03320, AT1G03365, AT1G03370, AT1G03620, AT1G03710, AT1G03810, AT1G03830, AT1G03960, AT1G03982, AT1G04000, AT1G04030, AT1G04140,
AT1G04200, AT1G04210, AT1G04230, AT1G04280, AT1G04300, AT1G04490, AT1G04700, AT1G04778, AT1G04780, AT1G04945, AT1G05020, AT1G05040, AT1G05080, AT1G05087, AT1G05090, AT1G05150, AT1G05205, AT1G05370, AT1G05440, AT1G05870, AT1G05894, AT1G05950, AT1G06050, AT1G06148, AT1G06320,
AT1G06380, AT1G06510, AT1G06560, AT1G06630, AT1G06750, AT1G06925, AT1G06930, AT1G06960, AT1G07020, AT1G07120, AT1G07170, AT1G07300, AT1G07310, AT1G07473, AT1G07705, AT1G07870, AT1G07970, AT1G08035, AT1G08040, AT1G08125, AT1G08165, AT1G08310, AT1G08440, AT1G08580, AT1G08790,
AT1G09290, AT1G09310, AT1G09520, AT1G09812, AT1G09920, AT1G09932, AT1G10020, AT1G10040, AT1G10095, AT1G10110, AT1G10180, AT1G10220, AT1G10250, AT1G10300, AT1G10320, AT1G10395, AT1G10410, AT1G10490, AT1G10690, AT1G10720, AT1G10780, AT1G10820, AT1G10875, AT1G10890, AT1G10990,
AT1G11090, AT1G11120, AT1G11125, AT1G11160, AT1G11220, AT1G11240, AT1G11270, AT1G11360, AT1G11440, AT1G11480, AT1G11520, AT1G11591, AT1G11690, AT1G11740, AT1G11800, AT1G11930, AT1G11970, AT1G11990, AT1G12120, AT1G12130, AT1G12380, AT1G12440, AT1G12650, AT1G12760, AT1G12810,
AT1G12830, AT1G12850, AT1G12855, AT1G12870, AT1G13000, AT1G13160, AT1G13195, AT1G13200, AT1G13360, AT1G13390, AT1G13460, AT1G13550, AT1G13610, AT1G13635, AT1G13650, AT1G13670, AT1G13805, AT1G13880, AT1G13920, AT1G14020, AT1G14048, AT1G14060, AT1G14180, AT1G14190, AT1G14200,
AT1G14300, AT1G14315, AT1G14460, AT1G14686, AT1G14710, AT1G14770, AT1G14780, AT1G14960, AT1G14970, AT1G15030, AT1G15125, AT1G15240, AT1G15320, AT1G15350, AT1G15385, AT1G15430, AT1G15470, AT1G15590, AT1G15620, AT1G15625, AT1G15630, AT1G15640, AT1G15670, AT1G15772, AT1G15850,
AT1G15890, AT1G15970, AT1G16025, AT1G16270, AT1G16290, AT1G16520, AT1G16630, AT1G16705, AT1G16750, AT1G16760, AT1G16770, AT1G16800, AT1G16810, AT1G16930, AT1G17270, AT1G17300, AT1G17330, AT1G17400, AT1G17540, AT1G17545, AT1G17680, AT1G17780, AT1G17830, AT1G18050, AT1G18160,
AT1G18197, AT1G18290, AT1G18410, AT1G18660, AT1G18700, AT1G18760, AT1G18770, AT1G18780, AT1G18810, AT1G18850, AT1G18975, AT1G19010, AT1G19060, AT1G19115, AT1G19190, AT1G19230, AT1G19260, AT1G19310, AT1G19340, AT1G19400, AT1G19410, AT1G19430, AT1G19460, AT1G19480, AT1G19530,
AT1G19620, AT1G19680, AT1G19750, AT1G19860, AT1G19880, AT1G19930, AT1G19990, AT1G20100, AT1G20130, AT1G20290, AT1G20400, AT1G20530, AT1G20740, AT1G20770, AT1G20970, AT1G21010, AT1G21050, AT1G21060, AT1G21200, AT1G21280, AT1G21320, AT1G21510, AT1G21550, AT1G21560, AT1G21590,
AT1G21651, AT1G21660, AT1G21695, AT1G21722, AT1G21740, AT1G21830, AT1G21960, AT1G22000, AT1G22010, AT1G22080, AT1G22100, AT1G22110, AT1G22180, AT1G22200, AT1G22230, AT1G22520, AT1G22610, AT1G22670, AT1G22680, AT1G22720, AT1G22790, AT1G22882, AT1G23000, AT1G23037, AT1G23160,
AT1G23170, AT1G23201, AT1G23270, AT1G23460, AT1G23520, AT1G23530, AT1G23560, AT1G23590, AT1G23600, AT1G23610, AT1G23670, AT1G23700, AT1G23710, AT1G23770, AT1G23790, AT1G23880, AT1G23915, AT1G23980, AT1G24130, AT1G24160, AT1G24256, AT1G24300, AT1G24320, AT1G24440, AT1G24570,
AT1G24580, AT1G24600, AT1G25025, AT1G25112, AT1G25180, AT1G25260, AT1G25370, AT1G25400, AT1G25480, AT1G25682, AT1G25988, AT1G26140, AT1G26510, AT1G26515, AT1G26520, AT1G26530, AT1G26580, AT1G26590, AT1G26610, AT1G26800, AT1G26890, AT1G26920, AT1G27020, AT1G27050, AT1G27100,
AT1G27150, AT1G27180, AT1G27200, AT1G27300, AT1G27430, AT1G27470, AT1G27570, AT1G27620, AT1G27640, AT1G27670, AT1G27750, AT1G27752, AT1G27860, AT1G27900, AT1G28040, AT1G28060, AT1G28100, AT1G28120, AT1G28260, AT1G28390, AT1G28500, AT1G28540, AT1G28630, AT1G28815, AT1G29041,
AT1G29100, AT1G29120, AT1G29179, AT1G29180, AT1G29200, AT1G29240, AT1G29320, AT1G29355, AT1G29560, AT1G29570, AT1G29600, AT1G29620, AT1G29680, AT1G29760, AT1G29770, AT1G29820, AT1G29830, AT1G29980, AT1G30050, AT1G30060, AT1G30140, AT1G30160, AT1G30190, AT1G30280, AT1G30300,
AT1G30470, AT1G30473, AT1G30660, AT1G30790, AT1G30814, AT1G30860, AT1G30990, AT1G31080, AT1G31090, AT1G31163, AT1G31175, AT1G31310, AT1G31370, AT1G31380, AT1G31390, AT1G31460, AT1G31555, AT1G31620, AT1G31660, AT1G31940, AT1G32000, AT1G32010, AT1G32120, AT1G32160, AT1G32420,
AT1G32430, AT1G32460, AT1G32570, AT1G32610, AT1G32630, AT1G32660, AT1G32690, AT1G32740, AT1G33020, AT1G33260, AT1G33475, AT1G33500, AT1G33680, AT1G33710, AT1G33940, AT1G34010, AT1G34049, AT1G34095, AT1G34150, AT1G34317, AT1G34380, AT1G34480, AT1G34630, AT1G35150, AT1G35183,
AT1G35220, AT1G35340, AT1G35365, AT1G35400, AT1G35490, AT1G35610, AT1G35660, AT1G35780, AT1G35830, AT1G36020, AT1G36070, AT1G36095, AT1G36230, AT1G36627, AT1G36730, AT1G36925, AT1G36950, AT1G36970, AT1G36990, AT1G37020, AT1G37113, AT1G38065, AT1G38131, AT1G40087, AT1G40129,
AT1G40390, AT1G41920, AT1G42615, AT1G43040, AT1G43245, AT1G43260, AT1G43330, AT1G43415, AT1G43605, AT1G43690, AT1G43770, AT1G43815, AT1G44010, AT1G44020, AT1G44030, AT1G44050, AT1G44080, AT1G44120, AT1G44608, AT1G44895, AT1G45150, AT1G45180, AT1G45207, AT1G46840, AT1G46912,
AT1G47340, AT1G47380, AT1G47480, AT1G47497, AT1G47695, AT1G47765, AT1G47820, AT1G47940, AT1G47970, AT1G48060, AT1G48095, AT1G48145, AT1G48195, AT1G48220, AT1G48285, AT1G48325, AT1G48390, AT1G48400, AT1G48550, AT1G48560, AT1G48570, AT1G48670, AT1G48740, AT1G48745, AT1G48780,
AT1G48912, AT1G48953, AT1G48970, AT1G49015, AT1G49150, AT1G49170, AT1G49245, AT1G49290, AT1G49330, AT1G49360, AT1G49420, AT1G49450, AT1G49490, AT1G49610, AT1G49650, AT1G49680, AT1G49790, AT1G50040, AT1G50120, AT1G50160, AT1G50280, AT1G50470, AT1G50570, AT1G50620, AT1G50630,
AT1G50690, AT1G50745, AT1G50770, AT1G50830, AT1G50920, AT1G50930, AT1G50980, AT1G51010, AT1G51030, AT1G51055, AT1G51090, AT1G51172, AT1G51200, AT1G51320, AT1G51370, AT1G51380, AT1G51405, AT1G51520, AT1G51538, AT1G51550, AT1G51560, AT1G51620, AT1G51745, AT1G51770, AT1G51810,
AT1G51830, AT1G51860, AT1G51890, AT1G51900, AT1G52120, AT1G52200, AT1G52270, AT1G52320, AT1G52330, AT1G52342, AT1G52430, AT1G52440, AT1G52450, AT1G52490, AT1G52540, AT1G52770, AT1G52930, AT1G52950, AT1G53023, AT1G53025, AT1G53060, AT1G53163, AT1G53180, AT1G53200, AT1G53340,
AT1G53655, AT1G53770, AT1G53790, AT1G53815, AT1G53820, AT1G53890, AT1G53970, AT1G54070, AT1G54110, AT1G54200, AT1G54300, AT1G54450, AT1G54460, AT1G54575, AT1G54680, AT1G54740, AT1G54770, AT1G54920, AT1G54930, AT1G55040, AT1G55070, AT1G55200, AT1G55270, AT1G55340, AT1G55365,
AT1G55380, AT1G55390, AT1G55430, AT1G55440, AT1G55475, AT1G55530, AT1G55790, AT1G55803, AT1G55865, AT1G55928, AT1G55947, AT1G55980, AT1G56000, AT1G56020, AT1G56030, AT1G56080, AT1G56210, AT1G56220, AT1G56230, AT1G56420, AT1G56520, AT1G56610, AT1G57565, AT1G57690, AT1G57780,
AT1G57790, AT1G57906, AT1G58025, AT1G58050, AT1G58060, AT1G58070, AT1G58230, AT1G58410, AT1G59171, AT1G59660, AT1G59675, AT1G59722, AT1G59790, AT1G59850, AT1G59910, AT1G60010, AT1G60060, AT1G60110, AT1G60410, AT1G60560, AT1G60610, AT1G60640, AT1G60670, AT1G60700, AT1G60783,
AT1G60830, AT1G61000, AT1G61060, AT1G61080, AT1G61093, AT1G61095, AT1G61160, AT1G61165, AT1G61170, AT1G61200, AT1G61240, AT1G61360, AT1G61370, AT1G61415, AT1G61450, AT1G61540, AT1G61795, AT1G61840, AT1G61850, AT1G62030, AT1G62050, AT1G62330, AT1G62350, AT1G62370, AT1G62520,
AT1G62600, AT1G62620, AT1G62660, AT1G63105, AT1G63170, AT1G63206, AT1G63240, AT1G63310, AT1G63340, AT1G63370, AT1G63390, AT1G63520, AT1G63530, AT1G63630, AT1G63640, AT1G63720, AT1G63810, AT1G63850, AT1G63950, AT1G63960, AT1G64050, AT1G64065, AT1G64255, AT1G64340, AT1G64360,
AT1G64405, AT1G64540, AT1G64584, AT1G64700, AT1G64840, AT1G65000, AT1G65010, AT1G65030, AT1G65090, AT1G65110, AT1G65120, AT1G65130, AT1G65140, AT1G65150, AT1G65160, AT1G65180, AT1G65200, AT1G65250, AT1G65280, AT1G65370, AT1G65486, AT1G65710, AT1G65780, AT1G65810, AT1G65850,
AT1G65985, AT1G66045, AT1G66190, AT1G66235, AT1G66290, AT1G66300, AT1G66310, AT1G66320, AT1G66450, AT1G66460, AT1G66610, AT1G66630, AT1G66640, AT1G66660, AT1G66720, AT1G66810, AT1G66860, AT1G66930, AT1G67020, AT1G67025, AT1G67130, AT1G67150, AT1G67190, AT1G67210, AT1G67325,
AT1G67350, AT1G67455, AT1G67520, AT1G67570, AT1G67590, AT1G67660, AT1G67670, AT1G67790, AT1G67856, AT1G67890, AT1G67900, AT1G67910, AT1G67920, AT1G68030, AT1G68040, AT1G68180, AT1G68250, AT1G68330, AT1G68340, AT1G68440, AT1G68490, AT1G68580, AT1G68620, AT1G68820, AT1G68937,
AT1G68940, AT1G69060, AT1G69070, AT1G69150, AT1G69485, AT1G69510, AT1G69610, AT1G69630, AT1G69660, AT1G69760, AT1G69790, AT1G69890, AT1G69900, AT1G70020, AT1G70150, AT1G70175, AT1G70180, AT1G70220, AT1G70280, AT1G70335, AT1G70390, AT1G70400, AT1G70420, AT1G70430, AT1G70480,
AT1G70620, AT1G70640, AT1G70650, AT1G70720, AT1G70740, AT1G70770, AT1G70860, AT1G70880, AT1G70950, AT1G71015, AT1G71180, AT1G71290, AT1G71320, AT1G71370, AT1G71470, AT1G71840, AT1G71970, AT1G71980, AT1G72140, AT1G72170, AT1G72175, AT1G72250, AT1G72340, AT1G72410, AT1G72430,
AT1G72510, AT1G72690, AT1G72755, AT1G72760, AT1G72790, AT1G72960, AT1G73130, AT1G73210, AT1G73230, AT1G73390, AT1G73440, AT1G73450, AT1G73510, AT1G73630, AT1G73655, AT1G73760, AT1G73770, AT1G73950, AT1G73970, AT1G74150, AT1G74220, AT1G74450, AT1G74490, AT1G74860, AT1G74870,
AT1G74875, AT1G74990, AT1G75090, AT1G75150, AT1G75160, AT1G75180, AT1G75190, AT1G75360, AT1G75370, AT1G75400, AT1G75530, AT1G75560, AT1G75710, AT1G75730, AT1G75860, AT1G75980, AT1G75990, AT1G76070, AT1G76230, AT1G76240, AT1G76460, AT1G76610, AT1G76660, AT1G76780, AT1G76840,
AT1G76870, AT1G76940, AT1G76980, AT1G77160, AT1G77270, AT1G77400, AT1G77500, AT1G77520, AT1G77530, AT1G77540, AT1G77570, AT1G77770, AT1G77855, AT1G77890, AT1G77932, AT1G77960, AT1G78070, AT1G78110, At1g78690p, AT1G78730, AT1G78740, AT1G78750, AT1G78760, AT1G78810, AT1G78910,
AT1G78940, AT1G78990, AT1G79060, AT1G79070, AT1G79103, AT1G79130, AT1G79170, AT1G79190, AT1G79480, AT1G79520, AT1G79570, AT1G79710, AT1G79770, AT1G79910, AT1G79970, AT1G80040, AT1G80060, AT1G80315, AT1G80380, AT1G80400, AT1G80470, AT1G80850, AT1G80890, AT1G80950, AT1G80960,
AT1G80970, AT2G01050, AT2G01100, AT2G01260, AT2G01440, AT2G01560, AT2G01667, AT2G01790, AT2G01913, AT2G01990, AT2G02030, AT2G02103, AT2G02410, AT2G02550, AT2G02610, AT2G02620, AT2G02630, AT2G02640, AT2G02680, AT2G02690, AT2G02700, AT2G02770, AT2G02835, AT2G02840, AT2G02960,
AT2G03000, AT2G03110, AT2G03140, AT2G03230, AT2G03280, AT2G03320, AT2G03390, AT2G03470, AT2G03510, AT2G03560, AT2G03580, AT2G03610, AT2G03630, AT2G04170, AT2G04220, AT2G04230, AT2G04235, AT2G04305, AT2G04410, AT2G04500, AT2G04520, AT2G04790, AT2G04810, AT2G04840, AT2G04870,
AT2G04910, AT2G04920, AT2G05060, AT2G05120, AT2G05160, AT2G05260, AT2G05330, AT2G05350, AT2G05400, AT2G05410, AT2G05430, AT2G05635, AT2G05720, AT2G05970, AT2G06095, AT2G06265, AT2G06425, AT2G06500, AT2G06541, AT2G06570, AT2G06675, AT2G06904, AT2G06906, AT2G07020, AT2G07170,
AT2G07190, AT2G07280, AT2G07629, AT2G07634, AT2G07750, AT2G09840, AT2G09970, AT2G10260, AT2G10560, AT2G10950, AT2G11005, AT2G11035, AT2G11200, AT2G11891, AT2G11910, AT2G12290, AT2G12875, AT2G12880, AT2G12945, AT2G13105, AT2G13450, AT2G13500, AT2G13690, AT2G13900, AT2G13980,
AT2G14060, AT2G14160, AT2G14270, AT2G14460, AT2G14500, AT2G14825, AT2G14830, AT2G14850, AT2G15180, AT2G15240, AT2G15270, AT2G15560, AT2G15590, AT2G15640, AT2G15695, AT2G15740, AT2G15760, AT2G15770, AT2G15860, AT2G15880, AT2G15910, AT2G16019, AT2G16020, AT2G16040, AT2G16190,
AT2G16270, AT2G16405, AT2G16490, AT2G16575, AT2G16750, AT2G16900, AT2G16960, AT2G17010, AT2G17020, AT2G17080, AT2G17110, AT2G17160, AT2G17240, AT2G17305, AT2G17530, AT2G17590, AT2G17600, AT2G17740, AT2G17787, AT2G17905, AT2G17920, AT2G17970, AT2G18070, AT2G18180, AT2G18560,
AT2G18630, AT2G18780, AT2G18840, AT2G18890, AT2G18900, AT2G18910, AT2G19080, AT2G19090, AT2G19220, AT2G19240, AT2G19260, AT2G19320, AT2G19340, AT2G19390, AT2G19410, AT2G19460, AT2G19540, AT2G19610, AT2G19650, AT2G19660, AT2G19700, AT2G19710, AT2G19960, AT2G20030, AT2G20320,
AT2G20362, AT2G20440, AT2G20480, AT2G20590, AT2G20620, AT2G20670, AT2G20760, AT2G20790, AT2G20873, AT2G20950, AT2G21385, AT2G21455, AT2G21500, AT2G21560, AT2G21595, AT2G21640, AT2G21680, AT2G21690, AT2G21780, AT2G21830, AT2G21840, AT2G21850, AT2G21930, AT2G21990, AT2G22050,
AT2G22180, AT2G22270, AT2G22460, AT2G22650, AT2G22660, AT2G22880, AT2G22905, AT2G23060, AT2G23067, AT2G23700, AT2G23780, AT2G23820, AT2G23840, AT2G23910, AT2G24030, AT2G24080, AT2G24140, AT2G24240, AT2G24255, AT2G24285, AT2G24310, AT2G24330, AT2G24370, AT2G24390, AT2G24410,
AT2G24440, AT2G24460, AT2G24470, AT2G24620, AT2G24692, AT2G24830, AT2G24960, AT2G25070, AT2G25100, AT2G25120, AT2G25250, AT2G25280, AT2G25320, AT2G25330, AT2G25350, AT2G25355, AT2G25460, AT2G25480, AT2G25670, AT2G25730, AT2G25770, AT2G25780, AT2G25920, AT2G26030, AT2G26050,
AT2G26130, AT2G26135, AT2G26160, AT2G26200, AT2G26270, AT2G26470, AT2G26520, AT2G26695, AT2G26750, AT2G26860, AT2G26865, AT2G26920, AT2G27080, AT2G27090, AT2G27200, AT2G27240, AT2G27260, AT2G27270, AT2G27280, AT2G27285, AT2G27389, AT2G27535, AT2G27570, AT2G27580, AT2G27590,
AT2G27630, AT2G27650, AT2G27790, AT2G27830, AT2G27900, AT2G28060, AT2G28150, AT2G28270, AT2G28320, AT2G28330, AT2G28390, AT2G28440, AT2G28450, AT2G28540, AT2G28590, AT2G28600, AT2G28625, AT2G28660, AT2G28940, AT2G28970, AT2G29070, AT2G29430, AT2G29510, AT2G29600, AT2G29605,
AT2G29620, AT2G29770, AT2G29780, AT2G29830, AT2G29840, AT2G29880, AT2G29930, AT2G30000, AT2G30060, AT2G30090, AT2G30270, AT2G30385, AT2G30480, AT2G30505, AT2G30530, AT2G30600, AT2G30630, AT2G30690, AT2G30730, AT2G30740, AT2G30820, AT2G30990, AT2G31010, AT2G31130, AT2G31410,
AT2G31432, AT2G31480, AT2G31850, AT2G32130, AT2G32160, AT2G32170, AT2G32235, AT2G32275, AT2G32360, AT2G32415, AT2G32450, AT2G32470, AT2G32520, AT2G32550, AT2G32580, AT2G32790, AT2G32840, AT2G32850, AT2G32870, AT2G32905, AT2G33000, AT2G33010, AT2G33190, AT2G33360, AT2G33390,
AT2G33400, AT2G33435, AT2G33490, AT2G33793, AT2G33830, AT2G33845, AT2G33847, AT2G34120, AT2G34170, AT2G34224, AT2G34230, AT2G34240, AT2G34310, AT2G34357, AT2G34380, AT2G34610, AT2G34670, AT2G34730, AT2G34750, AT2G34910, AT2G34990, AT2G35050, AT2G35075, AT2G35140, AT2G35215,
AT2G35360, AT2G35430, AT2G35585, AT2G35605, AT2G35640, AT2G35658, AT2G35880, AT2G36030, AT2G36180, AT2G36295, AT2G36320, AT2G36330, AT2G36355, AT2G36360, AT2G36410, AT2G36470, AT2G36540, AT2G36650, AT2G36680, AT2G36810, AT2G36920, AT2G37070, AT2G37125, AT2G37150, AT2G37160,
AT2G37370, AT2G37400, AT2G37435, AT2G37480, AT2G37580, AT2G37670, AT2G37840, AT2G37880, AT2G37950, AT2G37960, AT2G37980, AT2G38070, AT2G38160, AT2G38410, AT2G38450, AT2G38480, AT2G38580, AT2G38640, AT2G38780, AT2G38800, AT2G38820, AT2G38823, AT2G38890, AT2G38920, AT2G38995,
AT2G39000, AT2G39100, AT2G39110, AT2G39130, AT2G39170, AT2G39240, AT2G39280, AT2G39415, AT2G39440, AT2G39445, AT2G39650, AT2G39690, AT2G39750, AT2G39855, AT2G39910, AT2G39950, AT2G39960, AT2G40020, AT2G40050, AT2G40070, AT2G40085, AT2G40116, AT2G40120, AT2G40440, AT2G40480,
AT2G40500, AT2G40560, AT2G40570, AT2G40580, AT2G40600, AT2G40770, AT2G40800, AT2G40820, AT2G40910, AT2G40920, AT2G40925, AT2G40935, AT2G40960, AT2G41020, AT2G41050, AT2G41190, AT2G41330, AT2G41342, AT2G41440, AT2G41550, AT2G41590, AT2G41600, AT2G41620, AT2G41750, AT2G41780,
AT2G41830, AT2G41835, AT2G41970, AT2G41980, AT2G42110, AT2G42150, AT2G42230, AT2G42240, AT2G42320, AT2G42340, AT2G42350, AT2G42370, AT2G42475, AT2G42560, AT2G42640, AT2G42650, AT2G42690, AT2G42760, AT2G42860, AT2G42955, AT2G43110, AT2G43230, AT2G43255, AT2G43260, AT2G43261,
AT2G43280, AT2G43340, AT2G43465, AT2G43690, AT2G43760, AT2G43795, AT2G43930, AT2G43960, AT2G43990, AT2G44030, AT2G44060, AT2G44090, AT2G44310, AT2G44330, AT2G44370, AT2G44380, AT2G44390, AT2G44430, AT2G44500, AT2G44525, AT2G44580, AT2G44630, AT2G44640, AT2G44700, AT2G44710,
AT2G44730, AT2G44770, AT2G44860, AT2G44970, AT2G45010, AT2G45060, AT2G45250, AT2G45360, AT2G45380, AT2G45403, AT2G45405, AT2G45500, AT2G45540, AT2G45590, AT2G45600, AT2G45610, AT2G45620, AT2G45840, AT2G45910, AT2G46230, AT2G46290, AT2G46360, AT2G46375, AT2G46380, AT2G46420,
AT2G46460, AT2G46493, AT2G46600, AT2G46630, AT2G46640, AT2G46900, AT2G46940, AT2G47250, AT2G47310, AT2G47320, AT2G47350, AT2G47440, AT2G47500, AT2G47560, AT2G47680, AT2G47690, AT2G47720, AT2G47790, AT2G47935, AT2G47950, AT2G48030, AT2G48080, AT3G01015, AT3G01300, AT3G01311,
AT3G01430, AT3G01516, AT3G01590, AT3G01690, AT3G01710, AT3G01810, AT3G01830, AT3G01860, AT3G01890, AT3G02060, AT3G02065, AT3G02080, AT3G02100, AT3G02120, AT3G02125, AT3G02220, AT3G02290, AT3G02340, AT3G02370, AT3G02460, AT3G02555, AT3G02810, AT3G02890, AT3G03030, AT3G03040,
AT3G03130, AT3G03280, AT3G03370, AT3G03400, AT3G03500, AT3G03510, AT3G03550, AT3G03560, AT3G03726, AT3G03730, AT3G03790, AT3G03920, AT3G03930, AT3G04020, AT3G04350, AT3G04470, AT3G04700, AT3G04830, AT3G04860, AT3G04890, AT3G04900, AT3G04960, AT3G05060, AT3G05070, AT3G05170,
AT3G05365, AT3G05450, AT3G05670, AT3G05675, AT3G05685, AT3G05725, AT3G05760, AT3G05770, AT3G05858, AT3G05920, AT3G05935, AT3G05980, AT3G06019, AT3G06240, AT3G06390, AT3G06436, AT3G06530, AT3G06600, AT3G06610, AT3G06630, AT3G06640, AT3G06660, AT3G06690, AT3G06750, AT3G06868,
AT3G06880, AT3G06970, AT3G06980, AT3G06990, AT3G07000, AT3G07070, AT3G07120, AT3G07180, AT3G07195, AT3G07210, AT3G07230, AT3G07250, AT3G07270, AT3G07300, AT3G07380, AT3G07500, AT3G07565, AT3G07580, AT3G07600, AT3G07640, AT3G07660, AT3G07710, AT3G07730, AT3G07870, AT3G07900,
AT3G07920, AT3G08490, AT3G08505, AT3G08660, AT3G08670, AT3G08780, AT3G08990, AT3G09010, AT3G09030, AT3G09032, AT3G09080, AT3G09160, AT3G09250, AT3G09310, AT3G09380, AT3G09430, AT3G09550, AT3G09690, AT3G09720, AT3G09760, AT3G09850, AT3G09863, AT3G09890, AT3G09950, AT3G09980,
AT3G10020, AT3G10120, AT3G10260, AT3G10300, AT3G10510, AT3G10530, AT3G10540, AT3G10750, AT3G10790, AT3G10910, AT3G10915, AT3G10980, AT3G11000, AT3G11070, AT3G11110, AT3G11230, AT3G11370, AT3G11385, AT3G11390, AT3G11402, AT3G11405, AT3G11450, AT3G11590, AT3G11690, AT3G11760,
AT3G11773, AT3G11850, AT3G11880, AT3G11890, AT3G11920, AT3G11950, AT3G12050, AT3G12210, AT3G12340, AT3G12390, AT3G12420, AT3G12510, AT3G12540, AT3G12775, AT3G12840, AT3G12860, AT3G12940, AT3G12970, AT3G13000, AT3G13010, AT3G13020, AT3G13030, AT3G13140, AT3G13180, AT3G13225,
AT3G13228, AT3G13229, AT3G13240, AT3G13280, AT3G13340, AT3G13370, AT3G13480, AT3G13500, AT3G13677, AT3G13690, AT3G13700, AT3G13740, AT3G13760, AT3G13780, AT3G13898, AT3G13910, AT3G13940, AT3G13980, AT3G13990, AT3G14120, AT3G14172, AT3G14205, AT3G14280, AT3G14460, AT3G14670,
AT3G14710, AT3G14780, AT3G14880, AT3G15040, AT3G15115, AT3G15160, AT3G15180, AT3G15250, AT3G15380, AT3G15440, AT3G15460, AT3G15578, AT3G15630, AT3G15635, AT3G15680, AT3G15700, AT3G15740, AT3G15770, AT3G15890, AT3G15920, AT3G15960, AT3G16117, AT3G16270, AT3G16510, AT3G16650,
AT3G16680, AT3G16840, AT3G16970, AT3G17030, AT3G17120, AT3G17160, AT3G17270, AT3G17280, AT3G17380, AT3G17460, AT3G17670, AT3G17800, AT3G17850, AT3G17890, AT3G17920, AT3G17950, AT3G18295, AT3G18300, AT3G18310, AT3G18530, AT3G18535, AT3G18600, AT3G18640, AT3G18770, AT3G18900,
AT3G18930, AT3G18950, AT3G19020, AT3G19200, AT3G19330, AT3G19360, AT3G19410, AT3G19430, AT3G19520, AT3G19565, AT3G19650, AT3G19740, AT3G19780, AT3G19790, AT3G19800, AT3G19850, AT3G19870, AT3G19895, AT3G19910, AT3G19920, AT3G19950, AT3G19990, AT3G20170, AT3G20200, AT3G20220,
AT3G20260, AT3G20270, AT3G20340, AT3G20390, AT3G20490, AT3G20557, AT3G20700, AT3G20800, AT3G20890, AT3G20920, AT3G21000, AT3G21080, AT3G21100, AT3G21130, AT3G21210, AT3G21295, AT3G21305, AT3G21310, AT3G21320, AT3G21450, AT3G21490, AT3G21540, AT3G21570, AT3G21590, AT3G21600,
AT3G21650, AT3G21680, AT3G21810, AT3G21950, AT3G22080, AT3G22090, AT3G22104, AT3G22333, AT3G22337, AT3G22345, AT3G22410, AT3G22440, AT3G22510, AT3G22520, AT3G22550, AT3G22660, AT3G22710, AT3G22750, AT3G22770, AT3G22810, AT3G22935, AT3G22970, AT3G23060, AT3G23080, AT3G23090
